Organism: Rattus norvegicus
Source: miEAA, miRBase Cluster precursor

microRNAs (2):
rno-mir-22, rno-mir-6326

microRNA set: chr10 62299339 62299686
